# resistance to chemicals: decreased (cinnamycin)

Organism: Saccharomyces cerevisiae S288C
Source: Saccharomyces Genome Database phenotype annotations

Genes whose perturbation gives this phenotype (8):
- VPS52 (Vps52p): null, classical genetics, hypersensitive PMID:22177957
- RGP1 (Rgp1p): null, classical genetics, hypersensitive PMID:22177957
- VPS51 (Vps51p): null, classical genetics, hypersensitive PMID:22177957
- TLG2 (t-SNARE syntaxin TLG2): null, classical genetics, hypersensitive PMID:22177957
- YPT6 (Rab family GTPase YPT6): null, classical genetics, hypersensitive PMID:22177957
- RIC1 (Ric1p): null, classical genetics, hypersensitive PMID:22177957
- VPS54 (Vps54p): null, classical genetics, hypersensitive PMID:22177957
- VPS53 (Vps53p): null, classical genetics, hypersensitive PMID:22177957

Parent terms: is a resistance to chemicals: decreased
